# negative regulation of focal adhesion assembly (GO:0051895)

Organism: Mus musculus
Source: miEAA, GO Annotations indirect mature

microRNAs (77):
mmu-let-7b-5p, mmu-miR-1187, mmu-miR-1194, mmu-miR-1195, mmu-miR-136-5p, mmu-miR-144-3p, mmu-miR-148a-3p, mmu-miR-149-5p, mmu-miR-152-3p, mmu-miR-15a-5p, mmu-miR-17-5p, mmu-miR-185-5p, mmu-miR-18a-5p, mmu-miR-19a-3p, mmu-miR-19b-3p, mmu-miR-205-5p, mmu-miR-20a-5p, mmu-miR-214-3p, mmu-miR-216a-5p, mmu-miR-217-5p, mmu-miR-21a-5p, mmu-miR-223-3p, mmu-miR-23a-5p, mmu-miR-26a-5p, mmu-miR-26b-5p,
mmu-miR-297a-5p, mmu-miR-298-5p, mmu-miR-301a-3p, mmu-miR-3059-5p, mmu-miR-3089-5p, mmu-miR-329-3p, mmu-miR-335-3p, mmu-miR-338-3p, mmu-miR-340-5p, mmu-miR-344d-3p, mmu-miR-344e-3p, mmu-miR-3473a, mmu-miR-362-3p, mmu-miR-365-3p, mmu-miR-369-3p, mmu-miR-374b-5p, mmu-miR-410-3p, mmu-miR-466a-5p, mmu-miR-466b-5p, mmu-miR-466c-5p, mmu-miR-466d-5p, mmu-miR-466e-5p, mmu-miR-466f-3p, mmu-miR-466f-5p, mmu-miR-466h-5p,
mmu-miR-466i-3p, mmu-miR-466i-5p, mmu-miR-466j, mmu-miR-466k, mmu-miR-466l-5p, mmu-miR-466m-3p, mmu-miR-466m-5p, mmu-miR-466o-3p, mmu-miR-466o-5p, mmu-miR-466p-5p, mmu-miR-466q, mmu-miR-467f, mmu-miR-483-5p, mmu-miR-486a-5p, mmu-miR-494-3p, mmu-miR-499-5p, mmu-miR-546, mmu-miR-568, mmu-miR-669f-3p, mmu-miR-669m-5p, mmu-miR-687, mmu-miR-692, mmu-miR-696, mmu-miR-709, mmu-miR-741-3p,
mmu-miR-882, mmu-miR-9-5p
